Organism: Schizosaccharomyces pombe
Source: PomBase single-locus phenotype annotations

Genes whose perturbation gives this phenotype (1):
- cut7 (kinesin-5 family plus-end directed microtubule motor, bimC subfamily Cut7): cut7-24 (amino_acid_mutation, Not assayed or wild type, microscopy) PMID:19686686; cut7-24 (amino_acid_mutation, Not assayed or wild type, microscopy) PMID:23986474

Phenotype: abolished mitotic spindle midzone assembly
A microtubule cytoskeleton organization phenotype observed in the vegetative growth phase of the life cycle in which formation of the mitotic spindle midzone, the area in the center of the mitotic spindle where the spindle microtubules from opposite poles overlap, does not occur.
Identifier: FYPO:0005344
Synonyms: abolished mitotic spindle midzone assembly during vegetative growth; abolished spindle midzone assembly involved in mitosis; mitotic spindle midzone assembly abolished
Parent terms: is a abnormal mitotic spindle midzone assembly
